Organism: Caenorhabditis elegans
Source: WormBase anatomy annotations

Genes expressed here (40):
- acc-2 (Acetylcholine-gated chloride channel subunit acc-2): uncertain, WBPaper00060815
- ace-3 (Carboxylic ester hydrolase): WBPaper00049020
- ace-4 (Carboxylic ester hydrolase): WBPaper00049020
- calu-1 (EF-hand domain-containing protein;Reticulocalbin-3): WBPaper00065201
- cho-1 (High-affinity choline transporter 1): WBPaper00044605; WBPaper00049020; WBPaper00060815 | enriched, WBPaper00065841
- ckr-1 (G-protein coupled receptors family 1 profile domain-containing protein): WBPaper00062141 | enriched, WBPaper00065841
- cng-1 (Cyclic nucleotide-binding domain-containing protein): WBPaper00038243
- cog-1 (Homeobox domain-containing protein): WBPaper00005610; WBPaper00060123 | enriched, WBPaper00065841
- del-4 (Amiloride-sensitive sodium channel): WBPaper00053550
- dkf-1 (Serine/threonine-protein kinase dkf-1): WBPaper00027322
- efn-2 (Ephrin RBD domain-containing protein): WBPaper00044067 | enriched, WBPaper00065841
- egl-13 (HMG box domain-containing protein;Transcription factor egl-13): WBPaper00062453 | enriched, WBPaper00061340; WBPaper00065841
- flp-1 (SQPNFLRF-amide): WBPaper00024197
- flp-2 (SPREPIRF-amide): WBPaper00024197; WBPaper00044605 | enriched, WBPaper00061340; WBPaper00065841
- gcy-28 (Receptor-type guanylate cyclase gcy-28): WBPaper00038243; WBPaper00044605
- glc-3 (Ig-like domain-containing protein): WBPaper00060815 | enriched, WBPaper00061340; WBPaper00065841
- glr-2 (Glutamate receptor 2): WBPaper00004567; WBPaper00024385; WBPaper00044605; 2 more | enriched, WBPaper00065841
- gpa-2 (Guanine nucleotide-binding protein alpha-2 subunit): WBPaper00002707
- gpla-1 (Bursicon): WBPaper00035174
- ins-1 (Insulin-like peptide INSL5): WBPaper00028460; WBPaper00028757; WBPaper00044605; 2 more | enriched, WBPaper00061340; WBPaper00065841
- lgc-56 (Ligand-Gated ion Channel;Ligand-gated ion channel 50): WBPaper00060815
- mgl-1 (G-protein coupled receptors family 3 profile domain-containing protein;putative metabotropic glutamate receptor mgl-1): WBPaper00032082; WBPaper00044605; WBPaper00052914; 1 more | enriched, WBPaper00061340; WBPaper00065841
- mgl-3 (G-protein coupled receptors family 3 profile domain-containing protein): WBPaper00060815
- mod-1 (Serotonin-gated chloride channel mod-1): WBPaper00032881; WBPaper00040967 | enriched, WBPaper00065841
- mps-4 (MinK-related peptide, potassium channel accessory subunit protein 4): WBPaper00025063
- nmur-1 (G-protein coupled receptors family 1 profile domain-containing protein): WBPaper00059641 | enriched, WBPaper00065841
- npr-11 (Putative neuropeptide Y receptor 11): WBPaper00036088; WBPaper00059878 | enriched, WBPaper00065841
- npr-5 (G-protein coupled receptors family 1 profile domain-containing protein): WBPaper00033064
- ntr-2 (Nematocin receptor 2): WBPaper00041684
- pnc-1 (nicotinamidase): WBPaper00045161
- rig-4 (Protein sidekick homolog): uncertain, WBPaper00033047
- scd-2 (ALK tyrosine kinase receptor homolog scd-2): WBPaper00038243; WBPaper00044605
- sra-11 (Serpentine receptor class alpha-11): WBPaper00004727; WBPaper00024232; WBPaper00060815; 1 more | enriched, WBPaper00065841
- srab-4 (Serpentine Receptor, class AB (Class A-like)): WBPaper00024667
- srh-269 (Serpentine Receptor, class H): uncertain, WBPaper00053510
- ttx-3 (LIM/homeobox protein ttx-3): WBPaper00004727; WBPaper00044605; WBPaper00060123 | enriched, WBPaper00061340; WBPaper00065841
- unc-103 (Cyclic nucleotide-binding domain-containing protein;Potassium voltage-gated channel unc-103): WBPaper00027020
- unc-17 (Vesicular acetylcholine transporter unc-17): WBPaper00004727; WBPaper00049020 | enriched, WBPaper00061340; WBPaper00065841
- unc-39 (Homeobox protein unc-39): WBPaper00060123; WBPaper00060815 | enriched, WBPaper00061340; WBPaper00065841
- vglu-2 (Major facilitator superfamily (MFS) profile domain-containing protein): WBPaper00058928 | enriched, WBPaper00065841

Genes expressed here: WBPaper00060123 (13):
- ceh-100 (Homeobox domain-containing protein)
- ceh-21 (Homeobox protein ceh-21)
- ceh-30 (Homeobox protein ceh-30)
- ceh-38 (Homeobox protein ceh-38;One cut domain family member)
- ceh-39 (Homeobox protein ceh-39)
- ceh-41 (Homeobox domain-containing protein)
- ceh-44 (Homeobox protein cut-like ceh-44)
- ceh-48 (One cut domain family member)
- ceh-58 (Homeobox domain-containing protein)
- ceh-74 (Homeobox domain-containing protein)
- ceh-82 (Homeobox domain-containing protein)
- ceh-88 (Homeobox domain-containing protein)
- ceh-89 (Homeodomain-only protein)

Genes expressed here: enriched, WBPaper00061340 (212):
F56F10.2, F32B6.4, C25D7.5, gopc-1, B0222.15, qui-1, mrp-6, chs-2, rig-3, ephx-1, Y106G6G.2, lad-2, gln-2, nssp-84, pghm-1, cpna-3, inx-19, F53G12.9, ccdc-149, iglr-3, clip-1, flp-12, snt-5, lin-2, egl-10,
Y66D12A.13, ceh-62, nhr-40, ZK930.4, cab-1, rhgf-2, snt-3, ssp-28, hpo-30, cah-1, sipa-1, unc-36, gur-5, spk-1, tent-5, K08B5.1, T06F4.1, ncs-2, unc-6, ida-1, fbxb-15, nssp-60, unc-76, tpan-1, zig-8,
cutl-15, unc-41, R07A4.2, kin-29, W01A8.2, hgrs-1, his-41, ZK287.1, F53G12.8, tkr-1, Y64G10A.7, nssp-56, Y4C6B.2, acr-8, pqn-65, madd-4, fbxa-152, trpa-1, slc-17.1, gpc-2, T19D12.6, pde-3, C08F1.8, Y73F8A.5, ZC443.2,
syd-1, srh-60, abts-3, glb-19, rpy-1, calf-1, hsp-16.2, his-37, rfip-2, T24H10.4, glr-8, sgcb-1, cutl-3, C55C3.8, Y54E10BL.3, exp-2, marc-5, phat-6, ZK816.1, dmd-10, T14B1.1, ptr-5, dmsr-1, rgs-6, tbc-7,
sri-18, gnrr-2, jkk-1, C17E7.12, cysl-1, coel-1, F16B4.6, W05H12.1, T10B5.4, fox-1, acr-12, mec-2, T09B9.5, ten-1, C24H10.2, egl-21, npr-23, nssp-50, nep-26, W06D11.3, cdh-4, gpa-16, ctbp-1, F54G2.1, pes-7,
egl-8, R08D7.5, B0198.3, F48E8.8, dkf-2, R12B2.8, F10E7.9, fozi-1, nrx-1, grk-1, B0250.18, C15B12.2, snt-4, F28E10.1, twk-40, F54E4.3, elks-1, W05E10.2, lgc-4, lron-5, epg-5, nhx-5, odr-3, gpa-7, gpr-158,
F40H3.1, pgal-1, rin-1, tbc-8, ncam-1, mpz-1, ZK849.1, bkip-1, exc-7, nssp-42, srd-16, glb-18, mls-2, cla-1, unc-13, cest-19, adm-2, tag-180, C16D9.6, hmg-12, ceh-24, fbxb-33, tbc-18, hsp-16.41, rab-19,
mdl-1, str-97, ZC449.4, unc-79, K10C8.4, del-7, R07E4.1, hst-3.2, sue-1, nrsn-1, twk-49, ceh-17, B0034.7, F21D5.9, iglr-1, lim-9, cccp-1, Y54G2A.26, Y57G11C.22, twk-48, sbt-1, F27C1.4, pkc-2, ric-19, srb-16,
jnk-1, ssu-2, F27B3.6, rfl-1, clec-84, H04M03.12, znf-474, T24D5.2, rbf-1, slo-2, W02D9.4, lst-4

Genes expressed here: enriched, WBPaper00061340; WBPaper00065841 (80):
C46C2.3, F52D10.4, H23L24.1, srsx-16, akap-1, R13H4.7, lgc-46, glb-32, nlp-1, Y54G2A.16, ptb-1, ins-18, flp-19, sphr-1, gnrr-1, sprr-1, K03H6.5, kcnl-1, nssp-35, nssp-32, ZK863.1, rab-37, nssp-18, bus-1, nssp-51,
osp-1, ser-3, F20A1.4, nssp-73, F46C5.2, pdfr-1, tyra-2, srd-32, D1081.4, K01A6.6, C24D10.49, vab-23, F32D1.3, str-90, nssp-23, nlp-15, C37C3.11, hot-9, Y57A10C.9, C10E2.5, frpr-10, inx-1, nlp-57, nlp-35, dmsr-8,
R13H7.2, C50E3.6, B0563.6, glb-33, ZC581.9, lgc-38, C14A11.5, F35H12.6, ins-10, glb-13, mihp-1, glc-4, npr-27, egl-3, rimb-1, tyra-3, die-1, eya-1, F21A3.2, B0207.2, tsp-20, clc-3, K02F2.5, prhg-1, F20B6.4,
C56G2.4, F46G10.2, dmsr-2, hot-3, acc-4

Genes expressed here: enriched, WBPaper00065841 (259):
spe-15, Y43F8C.11, irld-24, ctsa-4.2, ZC13.10, F10G2.2, dct-12, nssp-53, npr-22, Y57E12AR.1, C10C6.7, rga-4, med-2, Y9C9A.16, acsd-1, exc-1, ins-28, M03F8.6, R08D7.7, K07D4.4, ZC266.1, nssp-87, DH11.5, T05C1.2, ins-25,
nlp-10, F36H9.7, C49C8.6, K10C9.1, ptr-10, kmo-2, frpr-5, R03D7.15, ppcd-1, F26F12.5, rgs-2, sri-2, K09E9.1, T25B9.3, gnrr-7, nssp-80, try-16, nlp-99, sulp-3, bli-2, ZK757.1, H14E04.3, bus-18, F13B12.7, npr-15,
F26F12.8, fbl-1, F46A8.13, gcy-29, srsx-14, tba-9, Y95B8A.4, T28B8.3, nlp-41, F28C6.5, bra-1, npr-20, dop-4, ins-29, gcy-33, nssp-48, Y52B11A.4, T28B8.4, npr-14, sto-2, ser-4, npr-33, nssp-64, R12G8.1, hsp-16.21,
F46A8.1, nlp-55, F59B8.1, frpr-12, lgc-31, unc-29, inx-18, lron-12, B0034.5, gfrl-1, dep-1, F33D4.6, B0198.2, zig-7, T21C9.11, tag-89, F13B12.3, T04A8.18, F46A8.11, clec-262, W02H3.2, F54B3.4, nhr-6, egl-47, ztf-1,
str-255, pamn-1, R05G6.1, ltd-1, F41E7.6, sdpn-1, avr-15, K06H7.1, npr-28, fbxb-67, F40A3.7, pdf-1, glb-6, ppm-1.H, ador-1, C39B10.1, R08F11.1, glb-4, T01G1.2, gpx-7, pdf-2, frpr-11, gnrr-4, clec-261, ptr-25,
glb-29, vab-2, F21A3.4, mgl-2, K04C2.7, ncx-9, Y22D7AR.12, ZC334.13, ZK721.3, tag-278, frpr-15, F13B12.2, frpr-16, srd-49, H03E18.2, linc-56, ugt-7, ncs-1, dop-1, glam-3, nep-1, col-148, F47B10.6, F29G6.1, C10A4.3,
mtcl-1, R05A10.1, srv-7, srt-53, cpna-5, slcr-46.1, ZK1320.5, nlp-50, F46A8.9, T19D7.5, ZK721.4, srg-69, irld-13, nhr-27, sre-14, K02E2.7, srbc-19, frpr-18, Y77E11A.16, F22H10.6, daf-38, nlp-14, T14G8.4, frpr-7, M04B2.7,
npr-35, Y53F4B.12, nanp-1, flp-21, nssp-20, srsx-17, W02H3.3, F22F7.7, pgp-12, flp-18, T22F7.4, nlp-61, ceh-10, cht-5, T22F3.10, nlp-53, K07H8.12, nssp-19, srab-14, ZK1290.14, ugt-57, frpr-6, Y38H8A.8, ser-2, C02B8.3,
gpa-14, F07A5.4, C47E8.3, arrd-15, F54E4.4, Y57A10C.8, srh-69, tmem-189, npr-4, C30F12.3, C02D4.12, arrd-17, F57H12.5, sulp-1, M05D6.1, anr-4, oac-24, H10D18.6, F20A1.2, mab-21, K06H7.8, nssp-75, srd-51, frpr-13, nlp-68,
AH9.4, flp-22, alr-1, linc-79, T05A8.8, nlg-1, sre-6, snt-7, B0207.10, odr-2, srh-171, acbp-7, dhcr-7, gnrr-5, CD4.1, npr-16, flp-9, srsx-20, B0024.3, skr-21, nssp-17, suro-1, ceh-23, C35D10.12, F39H12.3,
Y32F6A.4, Y53F4B.51, hen-1, srz-24, nssp-16, F54B3.2, T22F3.11, F57C9.6, E01G4.7

Structure: AIAL
Amphid interneuron
Identifier: WBbt:0003989
Parent terms: is a head neuron; is a AIA; is a embryonic cell; part of ventral ganglion (ant)
